Organism: Mus musculus
Source: miEAA, miRTarBase mature

microRNAs (4):
mmu-miR-344b-3p mmu-miR-465a-5p mmu-miR-465b-5p mmu-miR-465c-5p

microRNA set: Gm11559
